Relations of Homo sapiens SRA1 in curated interaction databases, through Pathway Commons

SRA1 interacts with ACTB (BioGRID) [PMID 35831314]; AGO2 (BioGRID) [PMID 35831314]; ALX1 (BioGRID) [PMID 20398657]; ATF1 (BioGRID) [PMID 20398657]; ATF2 (BioGRID) [PMID 20398657]; ATF3 (BioGRID) [PMID 20398657]; ATF4 (BioGRID) [PMID 20398657]; ATXN2 (BioGRID) [PMID 35831314]; BLZF1 (BioGRID) [PMID 20398657]; BTG2 (BioGRID) [PMID 20398657]; CEBPA (BioGRID) [PMID 20398657]; CEP43 (IntAct/BioGRID) [PMID 26638075]; CREB1 (BioGRID) [PMID 20398657]; DDIT3 (BioGRID) [PMID 20398657]; DHX9 (BioGRID) [PMID 35831314]; DMTF1 (BioGRID) [PMID 20398657]; E2F3 (BioGRID) [PMID 20398657]; EGR1 (BioGRID) [PMID 20398657]; EGR2 (BioGRID) [PMID 20398657]; ENG (IntAct/BioGRID) [PMID 31540324]; EPRS1 (BioGRID) [PMID 35831314]; ESR1 (BioGRID) [PMID 20398657]; ESR2 (BioGRID) [PMID 20398657]; ESRRG (BioGRID) [PMID 20398657]; ETS1 (BioGRID) [PMID 20398657].
SRA1 interacts with ETS2 (BioGRID) [PMID 20398657]; FOS (BioGRID) [PMID 20398657]; FOSB (BioGRID) [PMID 20398657]; FOSL2 (BioGRID) [PMID 20398657]; GAPDH (BioGRID) [PMID 35831314]; GATA1 (BioGRID) [PMID 20398657]; GTF2B (BioGRID) [PMID 20398657]; GTF2H2 (BioGRID) [PMID 20398657]; GTF3C5 (BioGRID) [PMID 20398657]; HAND1 (BioGRID) [PMID 20398657]; HDAC2 (IntAct/BioGRID) [PMID 16595694, 20398657]; HNRNPA1 (BioGRID) [PMID 35831314]; HNRNPA2B1 (BioGRID) [PMID 35831314]; HNRNPAB (BioGRID) [PMID 35831314]; HNRNPD (BioGRID) [PMID 35831314]; HNRNPL (BioGRID) [PMID 35831314]; HNRNPU (BioGRID) [PMID 35831314]; HSF1 (BioGRID) [PMID 35831314]; HSPA1A (BioGRID) [PMID 35831314]; HSPA1B (BioGRID) [PMID 35831314]; HSPA7 (BioGRID) [PMID 35831314]; HSPA8 (BioGRID) [PMID 35831314]; ILF3 (BioGRID) [PMID 35831314]; MAN2C1 (BioGRID) [PMID 33961781]; MLKL (IntAct/BioGRID) [PMID 26496610].
SRA1 interacts with NIPSNAP3A (BioGRID) [PMID 35831314]; NR3C1 (BioGRID) [PMID 20398657]; OAZ1 (IntAct/BioGRID) [PMID 26496610]; PABPC1 (BioGRID) [PMID 35831314]; PABPC4 (BioGRID) [PMID 35831314]; POLK (IntAct/BioGRID) [PMID 26496610]; RAET1L (BioGRID) [PMID 33961781]; RUFY1 (IntAct/BioGRID) [PMID 26496610]; SAP30 (IntAct/BioGRID) [PMID 26496610]; SEC23B (BioGRID) [PMID 33961781]; SEC24A (BioGRID) [PMID 33961781]; SEC24B (BioGRID) [PMID 33961781]; SEC24C (BioGRID) [PMID 33961781]; SEC24D (BioGRID) [PMID 33961781]; SPEN (BioGRID) [PMID 11331609]; STK36 (HPRD) [PMID 12421765]; SYNCRIP (BioGRID) [PMID 35831314]; TFAP2A (BioGRID) [PMID 20398657]; TIGD6 (IntAct/BioGRID) [PMID 26496610]; UBE2T (BioGRID) [PMID 22939629, 26344197]; UBE2Z (IntAct/HPRD) [PMID 16169070]; UBQLN2 (BioGRID) [PMID 33277362]; VCL (BioGRID) [PMID 35831314]; ZRANB1 (BioGRID) [PMID 35944360].
SRA1 is in a complex with NCOA1 (CORUM) [PMID 10199399].